irinotecan pharmacodynamics pathway
Rattus norvegicus, Rat Genome Database Pathway Ontology annotations

The pathway of irinotecan-target interactions and of the biochemical or physiological responses to drug. Irinotecan is a DNA topoisomerase I inhibitor used in the treatment of several types of cancer. Genetic variations can cause differences in the response of the organism to the drug.

Identifier: PW:0001226
Parent terms: is a irinotecan drug pathway
Evidence codes: ISO sequence orthology

Genes annotated directly: ISO from SMPDB (23):
- Abcb1a (ATP binding cassette subfamily B member 1A)
- Abcc1 (ATP binding cassette subfamily C member 1)
- Abcc2 (ATP binding cassette subfamily C member 2)
- Abcg2 (ATP binding cassette subfamily G member 2)
- Bche (butyrylcholinesterase)
- Ces1d (carboxylesterase 1D)
- Ces2h (carboxylesterase 2H)
- Cyp3a2 (cytochrome P450, family 3, subfamily a, polypeptide 2)
- Cyp3a9 (cytochrome P450, family 3, subfamily a, polypeptide 9)
- Dnajb11 (DnaJ heat shock protein family (Hsp40) member B11)
- Erp29 (endoplasmic reticulum protein 29)
- Hsp90b1 (heat shock protein 90 beta family member 1)
- Hspa5 (heat shock protein family A (Hsp70) member 5)
- Hyou1 (hypoxia up-regulated 1)
- Pdia2 (protein disulfide isomerase family A, member 2)
- Pdia4 (protein disulfide isomerase family A, member 4)
- Pdia6 (protein disulfide isomerase family A, member 6)
- Ppib (peptidylprolyl isomerase B)
- Sdf2l1 (stromal cell-derived factor 2-like 1)
- Slco1b2 (solute carrier organic anion transporter family member 1B2)
- Top1 (DNA topoisomerase I)
- Ugt1a1 (UDP glucuronosyltransferase family 1 member A1)
- Ugt1a9 (UDP glucuronosyltransferase family 1 member A9)
